Organism: Mus musculus
Source: miEAA, miRTarBase mature

microRNAs (1):
mmu-miR-15a-5p

microRNA set: Poldip2
